Organism: Homo sapiens
Source: ChEA3 tissue library, lung
Content: genes co-expressed with the factor in samples of this tissue

Co-expressed genes (300):
HYAL3, POU4F2, JSRP1, ZNF542P, TSPAN32, FBXL9P, MYL11, PLEKHA8P1, XKR6, H2AC6, BIN2, OR7E37P, ZNF346, BORCS6, SAMD14, CATSPER1, SLC10A3, GARIN1B, ST3GAL3, H3C10, TMEM39B, RAB37, NDUFAF3, ARL6IP6, AC112198.1,
RP11-54D18.2, CCL5, PHB1P9, TBPL1, ZCCHC17, TBC1D13, PLAAT1, TAGLN2, TRAPPC1, MAX, PCYT1B, PRKAR1B, PIP4K2A, CARD19, TUBA4A, CCDC18, MIGA2, SLC22A7, NCKIPSD, GDF5-AS1, MFNG, PCIF1, RP4-791K14.2, TXNL4B, KIF2A,
ACTR3BP6, TMEM185A, SLA2, CMTM5, RDH11, SWI5, ACD, AQP10, PAOX, GRAP2, USP10, SMIM3, GPR55, PXT1, NIPSNAP3B, ACCSL, FERMT3, FKBP1B, MED15P6, AC007906.1, RP11-191L9.5, CYP1D1P, MEPCE, RP11-1223D19.5, NF1P7,
U40455.1, SEPTIN6, VN1R87P, ACTR3B, ANKRD55, SNCA, THEM5, CMTM1, REXO1L8P, CLEC1B, OR52E3P, GSTA10P, LDLRAP1, THAP12P6, OST4, PROP1, LLNLF-136C3.1, OR4G11P, DPPA5, GPR45, SLC25A6P1, ETFRF1, RP11-290L1.6, RLIMP2, C1GALT1P2,
UCP3, LGALS12, NT5M, RP1-142F18.2, AC019178.3, ASB8, TUBA8, TCTA, SUSD3, DUSP8P2, RP3-370M22.8, GATA1, CAPN11, SCN1B, HBQ1, LAT, DDX11L2, AC008694.3, MEIOSIN, RP11-333A23.2, NCBP2L, PRIMPOL, INKA1, SPIN2B, TRBV7-5,
PRTFDC1, PCDH8P1, MAPRE2, RAB33A, LAMTOR1, LY6G6D, NLRP4, GP6, VAMP7, RHCE, TPST2, CRBN, SPDYE7P, HENMT1, PRPSAP2, TRBV5-4, MLC1, NFE2, RP5-837O21.2, LPAR5, DUSP8P1, CYREN, TREML1, VSIG8, C2orf68,
HNRNPRP1, ACTG1P14, CXCR2P1, DOK1, CFAP161, IKBKG, LY6G6F, CABP5, GP9, RP11-578F21.9, ADPRM, CKLF-CMTM1, SLFN14, RGS10, AC009487.6, ACOT8, RP11-550F7.1, ATL1, ST7L, METTL21EP, THAP11, PPBPP2, AC006116.14, SLC9A9, DAMA-236L13.19,
PTCRA, ALOX12, RP11-417L14.1, PIP4P2, PF4V1, ARMC8, CTNS, IPO11, SPDYC, ARHGDIB, TATDN2P1, GNG11, TGM6, TMEM252, PCP2, SNRPN, AC006116.22, RPL23AP35, SCGB1C2, PPBP, CTSA, CCDC179, NAT8B, RPA2, TNRC18P3,
SLC39A3, EAF2, C10orf88, TPM3, TRPC2, MPIG6B, RP11-196G11.1, RSU1, MPP1, XPNPEP1, OR2B6, GP5, TTC33, AC026369.1, MED12L, COPS3, ACRBP, AC006116.27, MARCHF2, DUX4L9, CETP, RGS6, GMPR, AC093616.4, LY6G5C,
GP1BA, CCT6A2P, GPANK1, PF4, TBXA2R, GPR18, BBLN, PRUNE1, MIR1199, KCNS2, UBAC2, LYPLAL1, RP11-1180F24.1, RAB8A, PCMT1, KIAA1586, UQCRH, RP11-142C4.5, PYM1, SH3BGRL3, GFI1B, RPA1, COMMD7, GABARAPL2, CPNE5,
DAPP1, NOXRED1, ING3, RPIA, GABRA1, ITGA2B, P2RX1, TMEM40, NT5C3A, ACTR10, SELENOT, OAZ1, SCLT1, USP20, MTFR1L, ICAM2, AL078584.1, CGRRF1, TMEM140, GLYATL1P1, RAP1GDS1, PURG, MFSD2B, UBE2F, TSPAN2,
PVALB, HEATR9, RP11-977G19.10, OR14L1, ZNF271P, ZFAND2B, SMIM10L1, CENPT, HNRNPLL, SNRNP40, PRAMEF33, SELP, CHADL, LSM1, PDCD10, SPX, WASHC3, ACYP1, AGBL5, CCS, H3P6, ZBTB14, GPSM3, RGS18, RAP1B

Transcription factor: ZNF582 (zinc finger protein 582)
